response to activity
Homo sapiens, Harmonizome dataset GO Biological Process Annotations 2015

Any process that results in a change in state or activity of a cell or an organism (in terms of movement, secretion, enzyme production, gene expression, etc.) as a result of an activity stimulus. (Gene Ontology, GO_0014823)

Link: http://amigo.geneontology.org/amigo/term/GO:0014823
Set type: biological process

Genes (45):
IL10, CAPN3, PPARGC1A, UCP3, ADSS1, RYR2, CDK1, NTRK1, METRNL, EDN1, TNF, MYH4, BMP6, UQCRC1, TPH2, ANGPT2, PERM1, PPARD, CCL2, SOD2, HIF1A, BDNF, FNDC5, ITGB1, TH,
TNS2, MYH2, AGT, STAR, SLC25A25, MAS1, PCK1, ZEB1, ITGA2, ADIPOQ, IL1RN, MSTN, PRKAA1, BGLAP, MYOG, HADH, OXT, NCF2, SCO2, OXCT1
